# inhibitory MHC class Ib receptor activity

Organism: Macaca mulatta
Source: Gene Ontology annotations
Aspect: molecular function
Evidence codes: IBA biological aspect of ancestor

Combining with a MHC class Ib protein complex to mediate signaling that inhibits activation of a lymphocyte.

Genes annotated directly (1):
- KLRC1 (killer cell lectin like receptor C1): enables, IBA

Further genes annotated to more specific terms (1):
KLRD1

Identifier: GO:0062080
Parent terms: is a MHC class Ib receptor activity
Child terms with annotated genes: HLA-E specific inhibitory MHC class Ib receptor activity (2)
